Phenotype: resistance to chemicals: increased (sodium nitrite)
Species: Saccharomyces cerevisiae S288C
Database: Saccharomyces Genome Database phenotype annotations
Parent terms: is a resistance to chemicals: increased

Genes whose perturbation gives this phenotype (1):
- RIB1 (GTP cyclohydrolase II): overexpression, classical genetics, acidified medium, pH 5.5, increased resistance to nitrosative stress PMID:32265460; overexpression, systematic mutation set, acidified medium, pH 5.5, increased resistance to nitrosative stress PMID:32265460
